Organism: Mus musculus
Source: miEAA, GO Annotations indirect mature

microRNAs (33):
- mmu-let-7b-5p
- mmu-miR-105
- mmu-miR-106a-5p
- mmu-miR-106b-5p
- mmu-miR-1192
- mmu-miR-122-5p
- mmu-miR-124-5p
- mmu-miR-1264-3p
- mmu-miR-146b-5p
- mmu-miR-15a-5p
- mmu-miR-17-5p
- mmu-miR-183-5p
- mmu-miR-1933-3p
- mmu-miR-19a-3p
- mmu-miR-20a-5p
- mmu-miR-20b-5p
- mmu-miR-223-3p
- mmu-miR-23b-3p
- mmu-miR-24-3p
- mmu-miR-26a-5p
- mmu-miR-27b-3p
- mmu-miR-3074-2-3p
- mmu-miR-30e-5p
- mmu-miR-324-3p
- mmu-miR-327
- mmu-miR-335-3p
- mmu-miR-431-5p
- mmu-miR-495-3p
- mmu-miR-5101
- mmu-miR-669e-5p
- mmu-miR-677-5p
- mmu-miR-706
- mmu-miR-93-5p

microRNA set: neural crest cell differentiation (GO:0014033)
